morphogenic
Homo sapiens, Harmonizome dataset GeneRIF Biological Term Annotations

Set type: biological term
Association: gene-biological term associations from literature-supported statements describing functions of genes
Measurement: association by literature curation

Genes (31):
ANXA2, BGLAP, BMP2, BMP3, BMP6, BMP7, BMPR2, CD82, CDC42, CDH1, CDH8, CEACAM1, HBEGF, IL6, ITGA6, KL, MIR1228, MIR637, MMP14, MMP2, MMP9, NF2, PDX1, PKD1, SMAD6,
SMAD7, SPP1, STAT3, TNF, WNT11, WNT3A
